# hypersplenism

Organism: Rattus norvegicus
Source: Rat Genome Database disease ontology annotations
Evidence codes: ISO sequence orthology

Condition characterized by splenomegaly, some reduction in the number of circulating blood cells in the presence of a normal or hyperactive bone marrow, and the potential for reversal by splenectomy.

Genes annotated directly (1):
- Fas (Fas cell surface death receptor): ISO from CTD PMID:15877736

Identifier: DOID:6376
Synonyms: hypersplenia; splenic anemia; splenic anemias
Parent terms: is a splenic disease
